lateral meningocele syndrome
Xenopus tropicalis, Alliance of Genome Resources disease annotations

A syndrome characterized by facial anomalies, hyperextensibility, hypotonia, and meningocele-related neurologic dysfunction that has material basis in heterozygous mutation in the NOTCH3 gene on chromosome 19p13.12.

Identifier: DOID:0111343
Synonyms: Lehman syndrome; LMNS; LMS
Parent terms: is a autosomal dominant disease; is a meningocele; is a syndrome; is a Multiple Abnormalities
Evidence codes: IEA electronic annotation

Associated genes (1):
- notch3 (notch 3): implicated via orthology, IEA based on NOTCH3 (Hsa)
